BHLHE40 (basic helix-loop-helix family member e40) (part 5 of 6)
Homo sapiens, GTRD 20.06

Method: at least one ChIP-seq meta-cluster of the factor in the promoter, -1000 to +100 bp from the transcription start site

Bound genes, continued:
MYOM3, MYPOP, MYRF, MYRFL, MYRIP, MYSM1, MYZAP, MZB1, MZT1, MZT2A, N4BP2, N4BP2L1, N4BP3, NAA10, NAA15, NAA16, NAA20, NAA25, NAA30, NAA35, NAA38, NAA40, NAA50, NAA60, NAA80,
NAAA, NAALADL2, NAB1, NAB2, NABP1, NABP2, NACA, NACA2, NACA3P, NACAP2, NACC1, NADK, NADK2, NADSYN1, NAE1, NAF1, NAGK, NAGLU, NAGPA, NAGPA-AS1, NAGS, NAIF1, NALT1, NAMPT, NAMPT-AS1,
NANOS1, NANOS3, NANS, NAP1L1, NAP1L1P1, NAP1L4, NAPA, NAPEPLD, NAPG, NAPRT, NAPSA, NAPSB, NARF-AS2, NARS1, NARS2, NASP, NAT1, NAT10, NAT14, NAT16, NAT9, NATD1, NAV1, NAV2, NAXD-AS1,
NAXE, NBDY, NBEAL1, NBEAL2, NBN, NBPF1, NBPF14, NBPF15, NBPF25P, NBPF26, NBPF3, NBR1, NCALD, NCAPD2, NCAPD3, NCAPG, NCAPG2, NCAPH, NCAPH2, NCBP1, NCBP2, NCBP2-AS1, NCBP2AS2, NCBP3, NCDN,
NCEH1, NCK1, NCK1-DT, NCK2, NCKAP1, NCKAP5L, NCKIPSD, NCLN, NCOA1, NCOA2, NCOA3, NCOA4, NCOA5, NCOA6, NCOA7, NCOR2, NCR3, NCR3LG1, NCS1, NCSTN, NDC1, NDC80, NDE1, NDEL1, NDFIP2,
NDOR1, NDRG1, NDRG2, NDRG3, NDRG4, NDST1, NDST2, NDUFA10, NDUFA11, NDUFA12, NDUFA13, NDUFA2, NDUFA3, NDUFA5, NDUFA6, NDUFA6-DT, NDUFA7, NDUFAB1, NDUFAF1, NDUFAF3, NDUFAF4, NDUFAF5, NDUFAF6, NDUFAF7, NDUFAF8,
NDUFB1, NDUFB10, NDUFB2, NDUFB7, NDUFB8, NDUFB9, NDUFC1, NDUFC2, NDUFC2-KCTD14, NDUFS1, NDUFS5, NDUFS7, NDUFS8, NDUFV1, NDUFV1-DT, NDUFV2, NDUFV2-AS1, NDUFV3, NEAT1, NECAB2, NECAB3, NECAP1, NECAP2, NECTIN1, NECTIN2,
NECTIN3, NEDD1, NEDD4, NEDD4L, NEGR1, NEIL1, NEIL2, NEK1, NEK11, NEK2, NEK3, NEK4, NEK5, NEK6, NEK7, NEK8, NEK9, NELFA, NELFB, NELFCD, NELFE, NEMF, NEMP1, NEMP2, NEMP2-DT,
NENF, NENFP3, NEO1, NEPRO-AS1, NET1, NETO2, NEU1, NEU4, NEURL1, NEURL2, NEURL3, NEURL4, NEUROG1, NEUROG2, NEUROG3, NF1, NFAT5, NFATC1, NFATC2, NFATC2IP, NFATC3, NFATC4, NFE2, NFE2L1, NFE2L1-DT,
NFE2L2, NFE2L3, NFIA, NFIB, NFIC, NFIL3, NFIX, NFKB1, NFKB2, NFKBIA, NFKBIB, NFKBID, NFKBIE, NFKBIL1, NFKBIZ, NFRKB, NFU1, NFX1, NFXL1, NFYA, NFYB, NFYC, NGEF, NGFR, NGLY1,
NGRN, NHEJ1, NHERF2, NHLRC1, NHLRC2, NHLRC3, NHS, NHSL1, NHSL3, NIBAN2, NIBAN3, NIF3L1, NIFK, NIM1K, NIN, NINJ1, NINJ2, NINJ2-AS1, NIP7, NIPA2, NIPAL2, NIPAL4, NIPSNAP2, NIPSNAP3B, NISCH,
NIT1, NIT2, NKAIN1, NKAIN4, NKAP, NKAPP1, NKD2, NKG7, NKILA, NKIRAS1, NKIRAS2, NKPD1, NKRF, NKTR, NKX3-1, NKX6-2, NLE1, NLGN1, NLGN2, NLGN4X, NLK, NLN, NLRC3, NLRC5, NLRP10,
NLRP5, NLRX1, NMBR, NMD3, NME1, NME1-NME2, NME2, NME4, NME6, NME7, NMNAT1, NMNAT3, NMRAL1, NMRAL2P, NMRK1, NMT1, NMT2, NMUR1, NNMT, NNT, NOA1, NOC2L, NOC2LP1, NOC3L, NOC4L,
NOCT, NOD1, NOD2, NOL10, NOL11, NOL12, NOL3, NOL4, NOL4L, NOL6, NOL7, NOL8, NOL9, NOLC1, NOM1, NOMO1, NOMO2, NOMO3, NONO, NOP10, NOP14, NOP2, NOP53, NOP56, NOP9,
NORAD, NOS1AP, NOS3, NOSIP, NOTCH1, NOTCH2, NOTCH2NLA, NOTCH4, NOTUM, NOX4, NOX5, NOXA1, NOXO1, NPAS1, NPAS2, NPAT, NPB, NPBWR2, NPC1, NPC2, NPDC1, NPEPPS, NPEPPSP1, NPFFR1, NPHP1,
NPHP3, NPHP3-ACAD11, NPHP3-AS1, NPHP4, NPHS1, NPIPB2, NPL, NPLOC4, NPM1, NPM2, NPM3, NPPB, NPPC, NPR1, NPR3, NPRL3, NPTN, NPTX1, NPTX2, NPTXR, NPW, NPY, NPY1R, NQO1, NQO1-DT,
NQO2, NQO2-AS1, NR1D1, NR1D2, NR1H2, NR1H3, NR1I2, NR2C1, NR2C2, NR2E3, NR2F1, NR2F2, NR2F6, NR3C1, NR3C2, NR4A1, NR4A1AS, NR4A2, NR4A3, NR6A1, NRARP, NRAS, NRAV, NRBF2, NRBP1,
NRBP2, NRDC, NRDE2, NREP, NREP-AS1, NRF1, NRG2, NRG4, NRIP1, NRK, NRL, NRM, NRN1, NRP1, NRP2, NRSN2, NRSN2-AS1, NRXN1, NRXN2, NRXN3, NSA2, NSD1, NSD2, NSD3, NSDHL,
NSFL1C, NSG2, NSL1, NSMAF, NSMCE1-DT, NSMCE2, NSMCE3, NSMCE4A, NSMF, NSRP1, NSUN2, NSUN3, NSUN4, NSUN5, NSUN6, NT5C, NT5C2, NT5C3A, NT5DC1, NT5DC2, NT5DC3, NT5DC4, NT5E, NT5M, NTAN1,
NTAQ1, NTF3, NTF4, NTHL1, NTM-AS3, NTMT1, NTN3, NTNG2, NTPCR, NTRK1, NTRK2, NTSR1, NUAK1, NUAK2, NUB1, NUBP1, NUBP2, NUCB1-AS1, NUCB2, NUCLEOLIN, NUDC, NUDCD2, NUDCD3, NUDT1, NUDT11,
NUDT13, NUDT14, NUDT15, NUDT16L1, NUDT18, NUDT19, NUDT19P5, NUDT2, NUDT22, NUDT3, NUDT8, NUDT9, NUF2, NUFIP1, NUFIP2, NUGGC, NUMA1, NUMBL, NUP133, NUP153, NUP155, NUP188, NUP210, NUP214, NUP42,
NUP43, NUP50, NUP50-DT, NUP54, NUP58, NUP62, NUP85, NUP88, NUP93, NUP93-DT, NUPR1, NUS1, NUSAP1, NUTM1, NUTM2A-AS1, NVL, NWD1, NXF1, NXF3, NXN, NXPE3, NXPH3, NXPH4, NXT1, NXT2,
NYAP1, OAF, OARD1, OAS1, OAS3, OASL, OASL2P, OAT, OAZ1, OAZ2, OBI1, OBSCN, OBSCN-AS1, OBSL1, OCA2, OCEL1, OCIAD2, OCLN, ODAD1, ODAD2, ODAD3, ODAD4, ODC1, ODF2, ODR4,
OFD1, OFD1P17, OGA, OGDH, OGDHL, OGFOD2, OGFOD3, OGFRL1, OGG1, OGT, OIP5, OIP5-AS1, OLA1, OLFM1, OLFM2, OLFML2A, OLFML2B, OLMALINC, OMA1, ONECUT1, OOEP, OPA1, OPA3, OPCML, OPLAH,
OPRL1, OPTN, OR10B1P, OR1J4, OR2W1-AS1, OR4F13P, OR4S2, OR51E1, OR51T1, OR52K1, OR7E14P, OR7M1P, ORAI1, ORAI2, ORC2, ORC4, ORC5, ORM2, ORMDL1, ORMDL3, OS9, OSBP, OSBP2, OSBPL10, OSBPL10-AS1,
OSBPL1A, OSBPL6, OSBPL8, OSBPL9, OSCAR, OSCP1, OSER1, OSER1-DT, OSGEP, OSGEPL1, OSGEPL1-AS1, OSGIN1, OSGIN2, OSM, OSMR, OSR1, OST4, OSTF1, OSTM1, OSTM1-AS1, OTOP2, OTUB1, OTUB2, OTUD1, OTUD3,
OTUD4, OTUD5, OTUD7A, OTUD7B, OTULIN, OTULIN-DT, OTULINL, OTX1, OVCA2, OVOS2P, OXA1L, OXA1L-DT, OXCT1, OXNAD1, OXR1, OXSM, OXSR1, OXTR, P2RX4, P2RX5, P2RX5-TAX1BP3, P2RX6, P2RY11, P2RY2, P2RY8,
P3H2, P3H2-AS1, P3H3, P3H4, P3R3URF, P3R3URF-PIK3R3, P4HA1, P4HA2, P4HA3, P4HB, P4HTM, PA2G4, PAAF1, PABIR2, PABPC1, PABPC1L, PABPC4, PABPN1, PACC1, PACRG, PACRGL, PACS1, PACS2, PACSIN2, PADI2,
PADI6, PAEPP1, PAFAH1B1, PAFAH1B2, PAFAH1B3, PAFAH2, PAGE2B, PAGE4, PAGE5, PAGR1, PAH, PAICS, PAIP1, PAIP2, PAK1, PAK2, PAK6-AS1, PALB2, PALD1, PALLD, PALM, PALM2, PALM2AKAP2, PALS1, PALS2,
PAM, PAM16, PAN3, PANK1, PANK1-AS1, PANK2, PANK3, PANK4, PANX1, PAOX, PAPLN, PAPOLA, PAPSS1, PAPSS2, PAQR3, PAQR4, PAQR5, PAQR5-DT, PAQR7, PAQR8, PARAIL, PARD3, PARD6A, PARD6B, PARD6G-AS1,
PARG, PARGP1, PARK7, PARL, PARM1, PARN, PARP1, PARP10, PARP11, PARP12, PARP15, PARP16, PARP1P1, PARP3, PARP6, PARP8, PARP9, PARS2, PARVA, PARVB, PARVG, PASK, PATJ, PATL1, PATL1-DT,
PATL2, PATZ1, PAWR, PAX5, PAX6, PAXBP1, PAXBP1-AS1, PAXIP1, PAXIP1-DT, PBK, PBLD, PBRM1, PBX1, PBX3, PBX4, PC, PCAT7, PCBD1, PCBD2, PCBP1, PCBP1-AS1, PCBP2, PCBP3, PCBP4, PCCA,
PCCB, PCDH1, PCDH18, PCDH19, PCDH7, PCDH9, PCDHA13, PCDHA14, PCDHGA1, PCDHGA12, PCDHGA5, PCDHGA8, PCDHGB1, PCDHGC3, PCED1A, PCED1B, PCED1CP, PCGF1, PCGF2, PCGF3, PCGF3-AS1, PCGF5, PCGF6, PCID2, PCK1,
PCK2, PCLAF, PCM1, PCMT1, PCMTD1, PCNA, PCNT, PCNX1, PCNX3, PCNX4, PCNX4-DT, PCOLCE, PCSK4, PCSK5, PCSK6, PCSK7, PCSK9, PCYOX1, PCYOX1L, PCYT1A, PCYT1B, PCYT2, PDAP1, PDCD11, PDCD2,
PDCD2L, PDCD5, PDCD6, PDCD6IP, PDCD6IPP2, PDCL3, PDE1B, PDE2A, PDE2A-AS1, PDE3B, PDE4A, PDE4B, PDE4D, PDE4D-AS1, PDE4DIPP6, PDE5A, PDE6B, PDE6D, PDE7A, PDE7B, PDE7B-AS1, PDE8A, PDE9A, PDGFB, PDGFC,
PDGFRA, PDGFRB, PDHA1, PDHB, PDHX, PDIA2, PDIA3, PDIA4, PDIA5, PDIA6, PDIK1L, PDK1, PDK2, PDK3, PDLIM1, PDLIM2, PDLIM3, PDLIM4, PDLIM5, PDLIM7, PDP1, PDP2, PDPK1, PDPR, PDPR2P,
PDRG1, PDS5A, PDS5B, PDSS1, PDSS2, PDXDC1, PDXDC2P, PDXDC2P-NPIPB14P, PDXK, PDXP, PDXP-DT, PDZD2, PDZD7, PDZD8, PDZD9, PDZK1, PDZRN3, PEA15, PEAK1, PEAK3, PEBP4, PEBP4-AS1, PECAM1, PECR, PEDS1,
PEDS1-UBE2V1, PEF1, PELATON, PELI2, PELI3, PELP1, PELP1-DT, PEMT, PEPD, PER1, PER2, PER3, PES1, PES1P1, PET117, PEX1, PEX10, PEX11A, PEX11B, PEX11G, PEX13, PEX14, PEX19, PEX2, PEX26,
PEX3, PEX39, PEX6, PFAS, PFDN2, PFDN4, PFDN6, PFKFB2, PFKFB3, PFKFB3-AS1, PFKFB4, PFKL, PFKM, PFKP, PFKP-DT, PFN1, PFN2, PFN3, PFN4, PGAM5, PGAP1, PGAP4, PGAP6, PGBD1, PGBD2,
PGBD4, PGBD5, PGCKA1, PGD, PGGHG, PGGT1B, PGK1, PGLS, PGLS-DT, PGM1, PGM2, PGM2L1, PGM3, PGM5P2, PGP, PGPEP1, PGRMC2, PGS1, PHACTR1, PHACTR2, PHACTR4, PHAF1, PHAX, PHB1, PHB2,
PHC2, PHC3, PHETA1, PHF1, PHF10, PHF11, PHF12, PHF13, PHF19, PHF2, PHF20, PHF20L1, PHF21A, PHF23, PHF24, PHF3, PHF5A, PHF6, PHF7, PHF8, PHIP, PHKA2, PHKG1, PHKG2, PHLDA1,
PHLDA1-AS1, PHLDA2, PHLDA3, PHLDB1, PHLDB2, PHLPP1, PHOSPHO1, PHOSPHO2, PHOX2A, PHPT1, PHRF1, PHTF1, PHYH, PHYHIP, PHYHIPL, PI16, PI4K2B, PI4KA, PIANP, PIAS1, PIAS2, PIAS4, PIBF1, PICALM, PICART1,
PIDD1, PIERCE1, PIERCE2, PIEZO1, PIEZO2, PIF1, PIGA, PIGC, PIGF, PIGG, PIGL, PIGO, PIGO-AS1, PIGP, PIGQ, PIGS, PIGT, PIGU, PIGV, PIGW, PIGX, PIGZ, PIH1D1, PIK3AP1, PIK3C2A,
PIK3C2B, PIK3CA, PIK3CB, PIK3CD, PIK3CD-AS2, PIK3IP1, PIK3R1, PIK3R2, PIK3R3, PIK3R4, PIK3R5-DT, PIK3R6, PIKFYVE, PILRA, PILRB, PIM1, PIM2, PIM3, PIMREG, PINK1, PINLYP, PINX1, PIP4K2A, PIP4K2B, PIP4K2C,
PIP4P1, PIP4P2, PIP5K1A, PIP5K1B, PIP5K1C, PIP5KL1, PIPOX, PIR, PIRAT1, PISD, PITHD1, PITPNA, PITPNA-AS1, PITPNB, PITPNC1, PITPNM1, PITPNM2, PITRM1, PITX1, PITX1-AS1, PITX2, PIWIL2, PIWIL4, PJA1, PJA2,
PJVK, PKD1, PKD1-AS1, PKD1L2, PKD1P6, PKD2, PKD2L2, PKHD1-AS1, PKHD1L1, PKIA, PKIB, PKIG, PKM, PKMP3, PKMYT1, PKN1, PKN2, PKN3, PKNOX1, PKP3, PKP4, PLA2G12A, PLA2G15, PLA2G4C, PLA2G4D,
PLA2G6, PLAAT2, PLAC8, PLAG1, PLAGL1, PLAGL2, PLAT, PLAU, PLAUR, PLB1, PLBD1, PLBD2, PLCB2, PLCB3, PLCB4, PLCD3, PLCE1, PLCE1-AS2, PLCG1, PLCG1-AS1, PLCH1, PLCH1-AS1, PLCXD1, PLCXD2, PLD1,
PLD2, PLD3, PLD6, PLEC, PLEK, PLEK2, PLEKHA2, PLEKHA4, PLEKHA6, PLEKHA7, PLEKHA8, PLEKHA8P1, PLEKHB1, PLEKHB2, PLEKHF1, PLEKHF2, PLEKHG1, PLEKHG2, PLEKHG3, PLEKHG4, PLEKHG5, PLEKHG6, PLEKHG7, PLEKHH1, PLEKHH3,
PLEKHM1, PLEKHM1P1, PLEKHM2, PLEKHM3, PLEKHN1, PLEKHO1, PLEKHO2, PLGRKT, PLIN2, PLIN3, PLK1, PLK2, PLK3, PLK5, PLOD1, PLOD2, PLOD3, PLPBP, PLPP4, PLPP5, PLPP6, PLPPR3, PLPPR5, PLS3-AS1, PLSCR1,
PLSCR2, PLSCR3, PLTP, PLXDC1, PLXNA3, PLXNB2, PLXNB3, PLXNC1, PLXND1, PM20D2, PMCH, PMEL, PMEPA1, PMFBP1, PML, PMP22, PMPCA, PMPCB, PMS1, PMS2, PMS2P3, PMS2P4, PMVK, PNCK, PNISR,
PNKD, PNKP, PNMA1, PNMA5, PNMA8C, PNMT, PNN, PNN-AS1, PNO1, PNOC, PNPLA1, PNPLA2, PNPLA3, PNPLA4, PNPLA6, PNPLA7, PNPLA8, PNPO, PNPT1, PNRC1, PNRC2, POC1A, POC1B-GALNT4, PODN, PODXL,
PODXL2, POFUT1, POFUT2, POFUT3, POFUT4, POGK, POGLUT1, POGLUT2, POGLUT3, POGZ, POLA1, POLA2, POLD1, POLD2, POLD3, POLD4, POLDIP2, POLDIP3, POLE, POLE3, POLE4, POLG, POLG-DT, POLG2, POLH,
POLI, POLK, POLL, POLM, POLN, POLR1A, POLR1B, POLR1C, POLR1E, POLR1F, POLR1G, POLR1H, POLR1HASP, POLR2B, POLR2C, POLR2F-AS1, POLR2H, POLR2I, POLR2J, POLR2J3-UPK3BL2, POLR2J4, POLR2L, POLR2M, POLR3B, POLR3C,
POLR3D, POLR3E, POLR3G, POLR3GL, POLR3H, POLRMT, POLRMTP1, POLRMTP2, POM121, POM121C, POMGNT1, POMGNT2, POMK, POMP, POMT1, POMT2, POMZP3, PON2, POP1, POP4, POP5, POP7, POPDC3, POR, POT1,
POTEA, POTEH, POU2AF1, POU2F1, POU2F2, POU3F1, POU3F2, POU3F4, POU5F1, POU6F1, POU6F2, POU6F2-AS1, PPA1, PPA2, PPAN, PPAN-P2RY11, PPARA, PPARD, PPARG, PPARGC1A, PPARGC1B, PPAT, PPATP1, PPCDC, PPCS,
PPDPF, PPEF1, PPFIA1, PPFIA3, PPFIA4, PPFIBP1, PPFIBP2, PPHLN1, PPIA, PPIAP64, PPIB, PPIC, PPID, PPIH, PPIL1, PPIL2, PPIL3, PPIL4, PPIL6, PPIP5K2, PPL, PPM1A, PPM1B, PPM1D, PPM1E,
PPM1F, PPM1G, PPM1H, PPM1K, PPM1K-DT, PPM1L, PPM1M, PPM1N, PPME1, PPOX, PPP1CA, PPP1CB, PPP1CC, PPP1R10, PPP1R11, PPP1R12A, PPP1R12B, PPP1R12C, PPP1R13B, PPP1R13B-DT, PPP1R13L, PPP1R14B, PPP1R14B-AS1, PPP1R15A, PPP1R15B,
PPP1R16A, PPP1R16B, PPP1R17, PPP1R18, PPP1R2, PPP1R21, PPP1R26, PPP1R2B, PPP1R2C, PPP1R35, PPP1R35-AS1, PPP1R37, PPP1R3B, PPP1R3C, PPP1R3D, PPP1R3E, PPP1R3F, PPP1R3G, PPP1R7, PPP1R8, PPP1R9B, PPP2CA, PPP2CB, PPP2R1A, PPP2R1B,
PPP2R2A, PPP2R2D, PPP2R3B, PPP2R3C, PPP2R5A, PPP2R5B, PPP2R5C, PPP2R5D, PPP2R5E, PPP3CA, PPP3CA-DT, PPP3CB-AS1, PPP3CC, PPP3R1, PPP4C, PPP4R1, PPP4R2, PPP4R3A, PPP4R3B, PPP4R3B-DT, PPP4R4, PPP5C, PPP5D1P, PPP6C, PPP6R1,
PPP6R2, PPP6R3, PPRC1, PPT1, PPT2, PPT2-EGFL8, PPY, PQBP1, PRADC1, PRAF2, PRAG1, PRAM1, PRAME, PRAME-AS, PRC1, PRCD, PRCP, PRDM1, PRDM10, PRDM10-DT, PRDM11, PRDM15, PRDM16, PRDM2, PRDM4,
PRDX1, PRDX2, PRDX3, PRDX4, PRDX5, PRDX6, PREB, PRECSIT, PRELID1, PRELID2, PRELID3A, PREP, PREPL, PREX1, PRICKLE1, PRICKLE2, PRICKLE2-AS3, PRICKLE3, PRIM1, PRIM2, PRKAA1, PRKAB1, PRKAB2, PRKACA, PRKACB,
PRKAG1, PRKAG2, PRKAR1A, PRKAR2A, PRKAR2A-AS1, PRKAR2B, PRKCA, PRKCB, PRKCD, PRKCE, PRKCG, PRKCH, PRKCI, PRKCQ, PRKCQ-AS1, PRKCSH, PRKCZ, PRKD2, PRKDC, PRKG1, PRKG1-AS1, PRKG2-AS1, PRKN, PRKRA, PRKRIP1,
PRKX, PRLR, PRMT1, PRMT2IP, PRMT3, PRMT5, PRMT5-DT, PRMT6, PRMT7, PRMT8, PRMT9, PRND, PRNP, PROC, PROCA1, PROCR, PRODH2, PRODHLP, PROK2, PRORP, PROSER1, PROSER2, PROSER2-AS1, PROX1-AS1, PRP4K,
PRPF18, PRPF19, PRPF3, PRPF31, PRPF38B, PRPF39, PRPF39-DT, PRPF4, PRPF40A, PRPF40B, PRPF6, PRPF8, PRPSAP1, PRPSAP2, PRR12, PRR14L, PRR16, PRR18, PRR29, PRR3, PRR5, PRR5-ARHGAP8, PRR5L, PRR7, PRRC1,
PRRC2A, PRRC2B, PRRC2C, PRRG1, PRRG2, PRRT1, PRRT1B, PRRT3, PRRT4, PRRX1, PRRX2, PRSS12, PRSS16, PRSS2, PRSS27, PRSS30P, PRSS36, PRSS51, PRSS56, PRSS8, PRTFDC1, PRTG, PRUNE1, PRUNE2, PRXL2A,
PRXL2B, PRXL2C, PSAP, PSAPL1, PSAT1P3, PSCA, PSD, PSD3, PSD4, PSEN2, PSIP1, PSMA1, PSMA4, PSMA5, PSMA6, PSMA7, PSMB1, PSMB10, PSMB2, PSMB3, PSMB4, PSMB6, PSMB8, PSMB9, PSMC2,
PSMC3, PSMC3IP, PSMC4, PSMC6, PSMD1, PSMD11, PSMD12, PSMD2P1, PSMD3, PSMD4, PSMD6, PSMD7-DT, PSMD8, PSMD9, PSME1, PSME3, PSME3IP1, PSME4, PSMF1, PSMG1, PSMG2, PSMG3, PSMG3-AS1, PSMG4, PSORS1C1,
PSPH, PSRC1, PSTK, PSTPIP1, PSTPIP2, PTAFR, PTAR1, PTBP1, PTBP2, PTBP3, PTCD1, PTCD2, PTCD3, PTCH1, PTDSS1, PTDSS2, PTEN, PTER, PTGDR2, PTGDS, PTGER2, PTGER4, PTGES, PTGES2, PTGES2-DT,
PTGES3, PTGES3L, PTGES3L-AARSD1, PTGES3P4, PTGIR, PTGR1, PTGR2, PTGR3, PTGS1, PTH1R, PTHLH, PTK2, PTK2B, PTK6, PTK7, PTMA, PTMAP5, PTMS, PTOV1, PTOV1-AS1, PTP4A1, PTP4A2, PTP4A3, PTPA, PTPDC1,
PTPMT1, PTPN12, PTPN13, PTPN14, PTPN18, PTPN2, PTPN20, PTPN21, PTPN22, PTPN23, PTPN23-DT, PTPN6, PTPN7, PTPN9, PTPRA, PTPRCAP, PTPRE, PTPRF, PTPRG, PTPRH, PTPRJ, PTPRK, PTPRM, PTPRN, PTPRS,
PTPRT, PTPRU, PTPRVP, PTRH1, PTRH2, PTS, PTTG1, PTTG1IP, PTX3, PUDP, PUF60, PUM1, PUM2, PUM3, PURA, PURB, PUS1, PUS10, PUS7, PUSL1, PVRIG, PVT1, PWP1, PWP2, PWWP2A,
PWWP3A, PXDC1, PXDN, PXDNL, PXK, PXMP2, PXN, PXN-AS1, PXT1, PXYLP1, PYCR1, PYCR2, PYCR3, PYGB, PYGL, PYGM, PYGO1, PYGO2, PYM1, QARS1, QDPR, QKI, QPCTL, QRFP, QRICH1,
QSER1, QSOX1, QSOX2, QTGAL, QTMAN, QTMAN-AS1, QTRT1, R3HCC1, R3HCC1L, R3HDM1, R3HDM2, R3HDM2-DT, R3HDM4, RAB10, RAB11A, RAB11B, RAB11B-AS1, RAB11FIP1, RAB11FIP2, RAB11FIP3, RAB11FIP4, RAB11FIP5, RAB12, RAB13, RAB14,
RAB17-DT, RAB18, RAB19, RAB1A, RAB1B, RAB21, RAB22A, RAB24, RAB26, RAB28, RAB29, RAB2B, RAB30, RAB30-DT, RAB31, RAB32, RAB33A, RAB33B, RAB33B-AS1, RAB34, RAB35, RAB35-AS1, RAB36, RAB37, RAB39A,
RAB39B, RAB3C, RAB3GAP2, RAB3IL1, RAB3IP, RAB3IP-DT, RAB40B, RAB40C, RAB42, RAB4A, RAB4A-AS1, RAB4B, RAB5A, RAB5B, RAB5IF, RAB6A, RAB6B, RAB7A, RAB7B, RAB8A, RAB8B, RABAC1, RABEP1, RABEP2, RABGAP1,
RABGAP1L, RABGAP1L-DT, RABGEF1, RABGGTA, RABIF, RABL2A, RABL2B, RABL6, RAC2, RAC3, RACK1, RAD1, RAD17, RAD18, RAD21, RAD21-AS1, RAD23A, RAD23B, RAD50, RAD51, RAD51-AS1, RAD51AP1, RAD51C, RAD51D, RAD52,
RAD54B, RAD54L, RAD9A, RAD9B, RADIL, RADX, RAE1, RAET1E-AS1, RAET1K, RAET1L, RAF1, RAG1, RAI1, RAI14, RALA, RALB, RALBP1, RALGAPA1, RALGAPA1P1, RALGAPA2, RALGAPB, RALGDS, RALGPS1, RALY, RALYL,
RAMP1, RAMP2, RAN, RANBP1, RANBP10, RANBP2, RANBP3, RANBP3-DT, RANBP9, RANGRF, RAP1A, RAP1B, RAP1GAP, RAP1GDS1, RAP2A, RAP2B, RAP2C, RAP2C-AS1, RAPGEF1, RAPGEF2, RAPGEF3, RAPGEF4, RAPGEF5, RAPGEF6, RAPGEFL1,
RAPH1, RARA, RARB, RARRES1, RARS1, RASA1, RASA2, RASA3, RASAL1, RASAL2, RASAL2-AS1, RASAL3, RASD1, RASD2, RASGEF1B, RASGEF1C, RASGRF1, RASGRP1, RASGRP2, RASGRP3, RASIP1, RASL10A, RASL12, RASSF1, RASSF1-AS1,
RASSF10, RASSF2, RASSF4, RASSF5, RASSF6, RASSF7, RB1, RB1-DT, RB1CC1, RBAK, RBAK-RBAKDN, RBBP4, RBBP5, RBBP6, RBBP7, RBBP8, RBBP9, RBCK1, RBFA, RBFOX1, RBFOX2, RBFOX3, RBIS, RBKS, RBL1,
RBL2, RBM12, RBM14, RBM14-RBM4, RBM15, RBM15-AS1, RBM15B, RBM17, RBM18, RBM19, RBM20, RBM23, RBM24, RBM26-AS1, RBM27, RBM27-POU4F3, RBM28, RBM3, RBM33, RBM33-DT, RBM34, RBM38, RBM4, RBM42, RBM43,
RBM44, RBM45, RBM47, RBM47-AS1, RBM48, RBM4B, RBM5, RBM6, RBM7, RBM8A, RBMS1, RBMXL1, RBMXL3, RBP1, RBP4, RBPJ, RBPJL, RBPMS, RBSN, RBX1, RC3H2, RCAN1, RCAN2, RCAN2-DT, RCAN3,
RCBTB1, RCBTB2, RCC2, RCCD1, RCE1, RCHY1, RCL1, RCN1, RCN2, RCN3, RCOR1, RCOR2, RCOR3, RCSD1, RDH10, RDH10-AS1, RDH11, RDH13, RDH14, RDH5, RDM1, RDUR, REC8, RECK, RECQL4,
RECQL5, REDIC1, REEP1, REEP2, REEP3, REEP5, REEP6, REL, REL-DT, RELA, RELB, RELL1, RELL2, RELT, RENBP, REPIN1, REPIN1-AS1, REPS1, REPS2, RER1, RERE, RERG, RESF1, RESP18, REST,
RET, RETREG2, RETREG3, RETSAT, REV1, REV3L, REX1BD, REXO2, REXO4, RF02164, RFC1, RFC2, RFC3, RFC4, RFESD, RFFL, RFK, RFKP6, RFNG, RFT1, RFTN1, RFX1, RFX2, RFX3, RFX5,
RFXANK, RGCC, RGL1, RGL2, RGL4, RGMB, RGMB-AS1, RGP1, RGPD4, RGPD4-DT, RGS1, RGS10, RGS11, RGS12, RGS14, RGS16, RGS19, RGS2, RGS20, RGS3, RGS4, RGS5, RGS6, RGS7, RGS9,
RGS9BP, RHAG, RHBDD1, RHBDD2, RHBDD3, RHBDF1, RHBDF2, RHBDL1, RHBDL3, RHCE, RHEB, RHEBL1, RHEX, RHNO1, RHOA, RHOBTB1, RHOBTB2, RHOBTB3, RHOC, RHOD, RHOF, RHOG, RHOH, RHOQ, RHOT1,
RHOT1P1, RHOT2, RHOXF1-AS1, RHPN1, RHPN1-AS1, RHPN2, RIBC1, RIC1, RIC3, RIC3-DT, RICTOR, RIDA, RIF1, RILP, RILPL2, RIMOC1, RIMS1, RIMS3, RIN1, RIN3, RING1, RINL, RINT1, RIOK1, RIOK2,
RIOK3, RIOX1, RIOX2, RIPK1, RIPK4, RIPOR1, RIPOR2, RIPOR3-AS1, RIPPLY2, RIT1, RITA1, RLF, RLIG1, RLN2, RMC1, RMDN1, RMDN2, RMDN3, RMI1, RMI2, RMND1, RMND5A, RMND5B, RMP24, RMP64,
RN7SK, RN7SKP11, RN7SKP114, RN7SKP122, RN7SKP123, RN7SKP141, RN7SKP15, RN7SKP168, RN7SKP175, RN7SKP190, RN7SKP192, RN7SKP193, RN7SKP4, RN7SKP9, RN7SKP91, RN7SL1, RN7SL121P, RN7SL160P, RN7SL162P, RN7SL187P, RN7SL2, RN7SL218P, RN7SL236P, RN7SL266P, RN7SL3,
RN7SL30P, RN7SL32P, RN7SL363P, RN7SL36P, RN7SL371P, RN7SL37P, RN7SL385P, RN7SL395P, RN7SL43P, RN7SL446P, RN7SL454P, RN7SL473P, RN7SL521P, RN7SL525P, RN7SL541P, RN7SL553P, RN7SL555P, RN7SL589P, RN7SL624P, RN7SL625P, RN7SL653P, RN7SL657P, RN7SL672P, RN7SL692P, RN7SL693P,
RN7SL732P, RN7SL736P, RN7SL738P, RN7SL73P, RN7SL752P, RN7SL75P, RN7SL769P, RN7SL774P, RN7SL784P, RN7SL813P, RN7SL82P, RN7SL832P, RN7SL841P, RNA5-8SP6, RNA5S12, RNA5S17, RNA5SP131, RNA5SP146, RNA5SP152, RNA5SP155, RNA5SP184, RNA5SP19, RNA5SP207, RNA5SP22, RNA5SP242,
RNA5SP243, RNA5SP283, RNA5SP320, RNA5SP324, RNA5SP357, RNA5SP359, RNA5SP378, RNA5SP390, RNA5SP40, RNA5SP429, RNA5SP432, RNA5SP44, RNA5SP454, RNA5SP481, RNA5SP492, RNA5SP493, RNA5SP531, RNA5SP55, RNA5SP60, RNA5SP78, RNA5SP82, RNA5SP85, RNA5SP89, RNA5SP96, RNASE4,
RNASE7, RNASEH1, RNASEH1-DT, RNASEH1P1, RNASEH1P2, RNASEH2A, RNASEH2B, RNASEH2C, RNASEK, RNASEK-C17orf49, RNASET2, RND2, RND3, RNF10, RNF103, RNF103-CHMP3, RNF11, RNF111, RNF114, RNF115, RNF121, RNF123, RNF126, RNF13, RNF130,
RNF135, RNF138, RNF139, RNF139-DT, RNF14, RNF141, RNF144A, RNF145, RNF146, RNF149, RNF150, RNF152, RNF157, RNF157-AS1, RNF166, RNF167, RNF168, RNF17, RNF170, RNF180, RNF181, RNF185, RNF187, RNF19A, RNF19B,
RNF2, RNF20, RNF207, RNF212, RNF213, RNF213-AS1, RNF214, RNF215, RNF216, RNF216P1, RNF217, RNF217-AS1, RNF220, RNF223, RNF227, RNF24, RNF32, RNF32-DT, RNF34, RNF38, RNF4, RNF40, RNF41, RNF43, RNF44,
RNF5, RNF6, RNF7, RNF8, RNFT1, RNFT1-DT, RNFT2, RNH1, RNMT, RNPC3, RNPC3-DT, RNPEP, RNPEPL1, RNU1-119P, RNU1-139P, RNU1-30P, RNU1-38P, RNU1-52P, RNU1-78P, RNU1-91P, RNU11, RNU2-17P, RNU2-34P, RNU2-37P, RNU2-63P,
RNU4-28P, RNU4-38P, RNU4-39P, RNU4-59P, RNU4-9P, RNU4ATAC, RNU5D-1, RNU5E-1, RNU5E-4P, RNU5E-6P, RNU6-1, RNU6-1055P, RNU6-1059P, RNU6-107P, RNU6-1105P, RNU6-1116P, RNU6-112P, RNU6-1149P, RNU6-1160P, RNU6-120P, RNU6-1216P, RNU6-1219P, RNU6-1231P, RNU6-1237P, RNU6-1276P,
RNU6-1300P, RNU6-169P, RNU6-174P, RNU6-183P, RNU6-2, RNU6-220P, RNU6-230P, RNU6-268P, RNU6-282P, RNU6-293P, RNU6-295P, RNU6-307P, RNU6-327P, RNU6-403P, RNU6-411P, RNU6-444P, RNU6-456P, RNU6-508P, RNU6-563P, RNU6-638P, RNU6-664P, RNU6-681P, RNU6-696P, RNU6-698P, RNU6-7,
RNU6-777P, RNU6-793P, RNU6-797P, RNU6-8, RNU6-821P, RNU6-833P, RNU6-841P, RNU6-842P, RNU6-845P, RNU6-859P, RNU6-9, RNU6-92P, RNU6-951P, RNU6-952P, RNU6-993P, RNU6-997P, RNU6ATAC, RNU6ATAC32P, RNU6ATAC39P, RNU7-124P, RNU7-27P, RNU7-54P, RNU7-70P, RNVU1-14, RNVU1-15,
RNVU1-19, RNVU1-2, RNVU1-21, RNVU1-23, RNVU1-27, RNVU1-2A, RNVU1-3, RNVU1-4, RNVU1-6, RNY1P10, RNY3P11, RO60, ROBO1, ROBO3, ROCK1P1, ROGDI, ROM1, ROPN1L, ROR1, RORA, RORA-AS1, RORC, RP9, RPA1, RPA2,
RPA3, RPAIN, RPAP2, RPAP3, RPE, RPF2, RPGR, RPGRIP1, RPGRIP1L, RPH3AL, RPL10, RPL10A, RPL11, RPL12, RPL13, RPL13A, RPL13P5, RPL14, RPL15, RPL17P33, RPL17P41, RPL18, RPL18A, RPL19, RPL21,
RPL21P123, RPL21P129, RPL21P130, RPL21P18, RPL21P2, RPL21P76, RPL22, RPL22L1, RPL23, RPL23A, RPL23AP51, RPL23AP62, RPL23AP7, RPL23AP79, RPL23AP82, RPL24, RPL24P6, RPL26, RPL26L1, RPL26L1-AS1, RPL26P30, RPL27, RPL27A, RPL27AP2, RPL27AP6,
RPL27P1, RPL28, RPL29, RPL3, RPL30P12, RPL30P9, RPL31, RPL31P29, RPL35, RPL35P5, RPL36, RPL36A, RPL36A-HNRNPH2, RPL36AL, RPL36AP49, RPL37, RPL38, RPL39, RPL39L, RPL4P6, RPL5, RPL5P28, RPL6, RPL7, RPL7A,
RPL7AP6, RPL7AP60, RPL7AP80, RPL7AP81, RPL7AP82, RPL7AP83, RPL7L1P12, RPL7P28, RPL8, RPLP0, RPLP2, RPN1, RPN2, RPP14, RPP25L, RPP38-DT, RPP40, RPRD1A, RPRD1B, RPRD2, RPRM, RPS10, RPS10-NUDT3, RPS10P30, RPS11,
RPS12, RPS12P9, RPS13, RPS15A, RPS15AP16, RPS15AP17, RPS15AP29, RPS16, RPS16P6, RPS16P7, RPS17, RPS18P2, RPS19, RPS19BP1, RPS19P2, RPS2, RPS20, RPS20P25, RPS23, RPS24, RPS25, RPS26, RPS26P59, RPS27, RPS27A,
RPS27AP4, RPS28, RPS29, RPS29P14, RPS2P10, RPS2P33, RPS2P37, RPS2P46, RPS2P5, RPS2P6, RPS3, RPS3A, RPS3AP21, RPS3P5, RPS4XP16, RPS4XP18, RPS5, RPS5P4, RPS6KA1, RPS6KA2, RPS6KA3, RPS6KA4, RPS6KA5, RPS6KB1, RPS6KB2,
RPS6KC1, RPS7, RPS7P1, RPS7P5, RPS8, RPS8P1, RPS8P3, RPS9, RPSA, RPSAP31, RPTOR, RPUSD1, RPUSD2, RPUSD3, RPUSD4, RRAD, RRAGA, RRAGB, RRAGC, RRAGC-DT, RRAGD, RRAS2, RREB1, RRM1, RRM2,
RRM2B, RRN3, RRN3P1, RRP1, RRP12, RRP15, RRP1B, RRP7BP, RRP8, RRP9, RRS1, RRS1-DT, RSAD1, RSBN1, RSBN1L, RSF1, RSL1D1, RSPH14, RSPH3, RSPO3, RSPO4, RSPRY1, RSRC2, RSRP1, RSU1,
RTCA, RTEL1, RTEL1-TNFRSF6B, RTF1, RTF2, RTKN, RTKN2, RTL10, RTL5, RTL6, RTL8A, RTL8C, RTL9, RTN2, RTN3, RTN4, RTN4IP1P1, RTN4R, RTN4RL1-AS1, RTN4RL2, RTRAF, RTTN, RUBCN, RUBCNL, RUFY1,
RUFY2, RUFY3, RUMY1, RUMY2, RUNDC1, RUNDC3B, RUNX1T1, RUNX3, RUSC2, RUSF1, RUSF1-DT, RUVBL1, RUVBL1-AS1, RUVBL2, RWDD2A, RWDD2B, RWDD3, RWDD3-DT, RWDD4, RXFP1, RXRA, S100A10, S100A11, S100A14, S100A16,
S100A2, S100A3, S100A4, S100A6, S100PBP, S100Z, S1PR2, SAAL1, SAC3D1, SACK1A, SACK1C, SACK1D, SACK1F, SACK1G, SACK1H, SACM1L, SACS, SAE1, SAFB, SAFB2, SAG, SAILR, SALL3, SAMD10, SAMD11,
SAMD12, SAMD14, SAMD3, SAMD4A, SAMD4B, SAMD8, SAMM50, SAMSN1, SAMTOR, SANBR, SAP130, SAP18, SAP30, SAP30-DT, SAP30BP, SAR1A, SAR1B, SARAF, SARM1, SARS2, SART3, SASH1, SASH3, SASS6, SAT1,
SAT1-DT, SAT2, SATB2, SAV1, SAXO1, SAXO2, SAXO3, SAXO5, SAYSD1, SBDSP1, SBF1, SBF2, SBF2-AS1, SBK1, SBK2, SBNO1, SBNO1-AS1, SBNO2, SBSN, SC5D, SCAANT1, SCAF11, SCAF4, SCAF8, SCAI,
SCAMP1, SCAMP1-AS1, SCAMP2, SCAMP3, SCAMP4, SCAMP5, SCAND1, SCAP, SCAPER, SCARA5, SCARB1, SCARB2, SCARNA16, SCARNA2, SCART1, SCAT1, SCAT8, SCCPDH, SCD, SCFD1, SCFD2, SCG2, SCG5, SCGB2B2, SCIN,
SCIRT, SCLY, SCMH1, SCMH1-DT, SCML1, SCML2, SCN1B, SCN4B, SCN5A, SCN8A, SCN9A, SCNN1A, SCNN1G, SCO1, SCO2, SCOC, SCP2, SCPEP1, SCRIB, SCRN1, SCRN2, SCRT1, SCTR-AS1, SCUBE1-AS1, SCUBE2,
SDAD1, SDAD1P1, SDC1, SDC3, SDC4, SDCBP, SDCBP2, SDCBP2-AS1, SDCCAG8, SDE2, SDF2, SDF2L1, SDF4, SDHA, SDHAF1, SDHAF2, SDHAF3, SDHAP1, SDHAP2, SDHAP3, SDHC, SDHD, SDK1, SDK2, SDR16C5,
SDR39U1, SDS, SEC11A, SEC11C, SEC13, SEC14L1, SEC14L4, SEC16A, SEC1P, SEC22B, SEC22C, SEC23B, SEC23IP, SEC24A, SEC24B, SEC24B-AS1, SEC24C, SEC24D, SEC31A, SEC31B, SEC61A1, SEC61A2, SEC61G, SEC61G-DT, SEC63,
SECISBP2, SECISBP2L, SECTM1, SEH1L, SEL1L, SEL1L3, SELENBP1, SELENOF, SELENOH, SELENOI, SELENOM, SELENOO, SELENOOLP, SELENOP, SELENOS, SELENOT, SELENOW, SELPLG, SEMA3A, SEMA3B, SEMA3D, SEMA3F, SEMA4A, SEMA4B, SEMA4C,
SEMA4D, SEMA4G, SEMA5A, SEMA5B, SEMA6A, SEMA7A, SENP1, SENP2, SENP3, SENP5, SENP6, SENP7, SENP8, SEPHS1, SEPTIN1, SEPTIN11, SEPTIN2, SEPTIN3, SEPTIN4, SEPTIN5, SEPTIN6, SEPTIN7, SEPTIN7-DT, SEPTIN7P1, SEPTIN7P13,
SEPTIN7P2, SEPTIN7P9, SEPTIN8, SEPTIN9, SERAC1, SERBP1, SERF2, SERGEF, SERHL, SERHL2, SERINC5, SERP1, SERPINA5, SERPINB1, SERPINB8, SERPINB9, SERPINE1, SERPINE2, SERPINF1, SERPINH1, SERTAD1, SERTAD2, SERTAD3, SERTAD3-AS1, SESN1,
SESN2, SESN3, SESTD1, SET, SETBP1, SETBP1-DT, SETD1A, SETD1B, SETD2, SETD4, SETD5, SETD6, SETD9, SETDB1, SETDB2, SETX, SEZ6, SF1, SF3A3, SF3B1, SF3B2, SF3B3, SF3B4, SF3B5, SF3B6,
SFI1, SFMBT1, SFPQ, SFR1, SFSWAP, SFT2D1, SFT2D2, SFT2D3, SFTA2, SFTPB, SFTPC, SFXN4, SFXN5, SGCA, SGF29, SGIP1, SGK1, SGK3, SGMS1, SGMS2, SGO1, SGO2, SGPL1, SGPP1, SGPP2,
SGSH, SGSM1, SGSM2, SGSM3, SGTA, SGTB, SH2B1, SH2B2, SH2B3, SH2D2A, SH2D3C, SH2D5, SH2D6, SH3BGR, SH3BGRL3, SH3BP1, SH3BP2, SH3BP4, SH3BP5, SH3BP5L, SH3D19, SH3GL1, SH3GL3, SH3GLB1, SH3KBP1,
SH3PXD2A-AS1, SH3PXD2B, SH3RF1, SH3RF2, SH3RF3, SH3TC1, SH3TC2, SH3YL1, SHANK1, SHANK2, SHARPIN, SHB, SHBG, SHC1, SHC2, SHC3, SHC4, SHCBP1, SHCBP1L, SHE, SHF, SHFL, SHISA5, SHISA8, SHISA9,
SHISAL2A, SHKBP1, SHMT1, SHMT2, SHOC1, SHOC2, SHPK, SHPRH, SHQ1, SHROOM1, SHROOM3, SHTN1, SIAE, SIAH1, SIDT2, SIGIRR, SIGLEC10, SIGLEC14, SIGLEC15, SIGLEC5, SIGLEC6, SIGLECL1, SIGMAR1, SIK2, SIK3,
SIKE1, SIL1, SIM2, SIMC1, SIN3B, SINHCAF, SIPA1, SIPA1L1, SIPA1L1-AS1, SIPA1L2, SIPA1L3, SIRAL1, SIRAL2, SIRLNT, SIRPA, SIRPB1, SIRT1, SIRT2, SIRT5, SIRT7, SIVA1, SIX1, SIX4, SIX5, SKA3,
SKAP1, SKAP2, SKI, SKIC2, SKIC3, SKIC8, SKIDA1, SKIL, SKP1, SKP2, SLAIN2, SLAMF7, SLAMF8, SLBP, SLC11A2, SLC12A1, SLC12A2, SLC12A2-DT, SLC12A4, SLC12A6, SLC12A7, SLC12A8, SLC12A9, SLC12A9-AS1, SLC13A3,
SLC13A4, SLC13A5, SLC14A1, SLC15A4, SLC16A1, SLC16A11, SLC16A13, SLC16A14, SLC16A3, SLC16A5, SLC16A6, SLC16A7, SLC17A9, SLC18B1, SLC19A1, SLC19A2, SLC1A3, SLC1A4, SLC1A5, SLC20A1, SLC20A2, SLC22A1, SLC22A11, SLC22A15, SLC22A23
